GO term: positive regulation of synaptic transmission, glutamatergic
Species: Danio rerio
Database: Gene Ontology annotations
Description: Any process that activates, maintains or increases the frequency, rate or extent of glutamatergic synaptic transmission, the process of communication from a neuron to another neuron across a synapse using the neurotransmitter glutamate.
Identifier: GO:0051968
Synonyms: up regulation of synaptic transmission, glutamatergic; up-regulation of synaptic transmission, glutamatergic; upregulation of synaptic transmission, glutamatergic
Parent terms: is a positive regulation of synaptic transmission; is a regulation of synaptic transmission, glutamatergic
Regulates: positively regulates synaptic transmission, glutamatergic
Aspect: biological process
Evidence codes: IBA biological aspect of ancestor

Genes annotated directly: involved in, IBA (7):
- cacng4b (calcium voltage-gated channel auxiliary subunit gamma 4b)
- cacng5a (calcium voltage-gated channel auxiliary subunit gamma 5a)
- cacng7a (calcium voltage-gated channel auxiliary subunit gamma 7a)
- cacng2b (calcium voltage-gated channel auxiliary subunit gamma 2b)
- cacng8b (calcium voltage-gated channel auxiliary subunit gamma 8b)
- cacng8a (calcium voltage-gated channel auxiliary subunit gamma 8a)
- cacng3b (calcium voltage-gated channel auxiliary subunit gamma 3b)
